# androgen receptor signaling pathway

Organism: Sus scrofa
Source: Gene Ontology annotations
Aspect: biological process
Evidence codes: IBA biological aspect of ancestor; IEA electronic annotation; ISS sequence or structural similarity

A nuclear receptor-mediated signaling pathway initiated by an androgen binding to an intracellular receptor of the nuclear receptor protein family, and ending with regulation of a downstream cellular process, e.g. transcription.

Genes annotated directly (6):
- AR (androgen receptor): involved in, IEA; ISS; IBA
- C1orf116: involved in, IBA; IEA
- LOC102166523 (RWD domain-containing protein 1-like): involved in, IBA; IEA
- RHOA (ras homolog family member A): involved in, ISS
- RWDD1 (RWD domain containing 1): involved in, IBA; IEA
- SCGB2A2 (secretoglobin family 2A member 2): involved in, IBA

Genes annotated directly: involved in, IEA (7):
- DAXX (death domain associated protein)
- KDM3A (lysine demethylase 3A)
- KDM4C (lysine demethylase 4C)
- NKX3-1 (NK3 homeobox 1)
- TMF1 (TATA element modulatory factor 1)
- ZDHHC7 (zinc finger DHHC-type palmitoyltransferase 7)
- ZMIZ1 (zinc finger MIZ-type containing 1)

Identifier: GO:0030521
Synonyms: androgen receptor signalling pathway; nuclear-receptor-mediated androgen receptor signaling pathway
Parent terms: is a nuclear receptor-mediated steroid hormone signaling pathway
